# Blepharophimosis Syndrome Type 1

Organism: Homo sapiens
Source: Rat Genome Database disease ontology annotations
Evidence codes: EXP inferred from experiment; IAGP association of genotype and phenotype

Genes annotated directly (1):
- FOXL2 (forkhead box L2): EXP from CTD PMID:16219626; IAGP from ClinVar; IAGP from ClinVar PMID:11175783; 1 more

Identifier: DOID:9003489
Synonyms: blepharophimosis, ptosis, and epicanthus inversus type I; blepharophimosis, ptosis, and epicanthus inversus type I, autosomal recessive; blepharophimosis, ptosis, epicanthus inversus type 1; blepharophimosis, ptosis, epicanthus inversus with ovarian failure; BPES, type I; BPES, type I, autosomal recessive
Parent terms: is a premature menopause; is a blepharophimosis, ptosis, and epicanthus inversus syndrome
